Transcription factor: EBF2 (EBF transcription factor 2)
Species: Homo sapiens
Database: ChEA3 tissue library, adipose
Content: genes co-expressed with the factor in samples of this tissue

Co-expressed genes (300):
EBF3, PPFIBP1, SLFN11, KNTC1, NEMP1, TOPBP1, PSIP1, ITPR3, CTNND1, POLE, CCNE2, ARHGAP6, ASXL1, NRP1, FAM111B, PTK2, MCC, TRAK1, NUCKS1, CIT, EPAS1, EEF2K, BICRAL, SMARCC2, TMOD2,
TGFBR2, DAAM2, ZMYND8, BAZ2A, POLA1, DIDO1, ARHGAP19, LRCH1, TCF4, DOCK1, SIN3A, TNRC6A, HIP1, MCM10, SHE, LAMA3, TACC1, WWC3, WDR27, WDFY2, STEAP4, AFDN, ATP2B4, KIF20B, HS3ST6,
PRPF8, SASH1, GIT2, NR2C2, KIAA1217, ACP7, TMTC1, MCM3, MED13L, XPO7, IKBKB, SUN1, RP11-541M12.3, ARHGEF10, PPP4R1L, NSD2, DTL, ARHGAP29, PHF2, F8, STARD9, DEK, ARPIN, ADGRF5, KIAA1671,
MCM4, SPRED1, BRCA2, EPB41L2, KCTD12, TCF19, POLR2A, ARNT, H3C2, TGFBR3, COL25A1, PTPRB, SPRED2, RERE, DENND2A, CAPN2, SMC3, ANGEL2, H1-5, TENT4A, ZKSCAN8, SNRNP200, SMAD3, WAC, C1orf21,
MFSD6, ELK3, ARHGEF7, MTUS1, NUSAP1, PXN, ANKRD33, SPTLC2, DDX17, USP1, C18orf54, ABLIM1, GPR17, HOXD10, RFC5, DGKE, NLGN4X, DENND11, GUCY1A1, EFCAB14, RBBP6, CDK1, ABCA9, DMTF1, POGZ,
CEP162, RP11-723O4.6, H1-1, NOD1, BTNL9, ZNF621, ZNF367, APBB2, TSHZ2, EP400P1, KLF8, GUCY1A2, KDR, CEP68, PAXIP1, GSE1, RBFOX2, DGKH, PLCG1, POLA2, FLT1, H3C3, SF3A1, SFSWAP, RBL1,
EML1, PHC1, ILF3, ITPRIPL1, MYO19, TUBGCP3, WNK1, FMNL2, PALM2AKAP2, HP1BP3, ERICH1, H4C4, HOXD11, HELLS, SNED1, FRYL, CTDSP2, ARHGAP17, SHROOM4, MAGI1, PTPN21, HAUS6, CEP164, NTSR1, CACHD1,
CADPS2, NASP, TCERG1, SPARCL1, KRIT1, DPY19L2P1, H2AC14, H2AC16, FGD5, DPY19L2, PPP1R12B, ITGA1, SRRM1, ENPEP, N4BP2L2, DDX60, MAP2, ARHGAP21, SH2B3, SP1, CD2AP, ACVRL1, CPT1A, CNTNAP3B, TEAD1,
DOCK4, ABLIM3, CENATAC, CDT1, KANK2, ESYT2, H2BC14, CENPK, MAML1, PRPF3, MCM5, KANSL3, ADD1, MLLT6, SH3D19, MT-ND5, STAG3, TEP1, NPIPB5, KMT2E, UACA, CASTOR3P, MPRIP, SFPQ, CEP95,
RBM26, NKTR, A2M, OR10AE1P, RFX8, MPDZ, PTPRM, DEPDC1, GRK5, ACIN1, ZNF160, LNX1, PGM5, LDB2, PTGR3, CRIM1, GPR4, TGOLN2, MDC1, H2AC17, PHLDB1, ITGB3, FLNB, ABR, WASH5P,
ZC3H11A, RP11-381E24.1, SLK, CBX5, CDK5RAP2, ZNF107, EGFR, EPB41L3, ZNF662, H2BC13, DYNC1H1, USP31, HPS4, ADCYAP1R1, SLC43A3, ABCA8, RP11-420B22.2, SMC2, CCDC68, G2E3, SRRM2, TMC7, ZNF655, FOXJ3, USP13,
LRRC8C, RGS5, CALCOCO2, ASPM, DIPK2B, ECE1, PLEKHA5, RGS6, H3C7, SLC35F4, ANKRD29, PROSER1, ANO1, POLE2, GGNBP1, DNM3, HERC2P2, DOCK9, THRAP3, ASAP2, NUP214, PODXL, NSD3, IQGAP1, ABCA10
